Gene set: GOBP_PROTEIN_UNFOLDING
Species: Mus musculus
Database: MSigDB 2026.2.Mm, GO biological process
Description: protein unfolding
Exact source: GO:0043335

Members (14):
Vcp, Pex5, Pex14, Angptl4, Pex13, Pex1, Pex2, Ubxn2b, Pex10, Pex12, Myod1, Pex26, Pex6, Ubxn6
